# post-chaperonin tubulin folding pathway

Organism: Xenopus laevis
Source: Gene Ontology annotations
Aspect: biological process
Evidence codes: IEA electronic annotation; ISS sequence or structural similarity

Completion of folding of alpha- and beta-tubulin; takes place subsequent to chaperonin-mediated partial folding; mediated by a complex of folding cofactors.

Genes annotated directly (1):
- tbce.L (tubulin folding cofactor E L homeolog): acts upstream of or within, ISS

Genes annotated directly: acts upstream of or within, IEA (6):
- tbca.L (tubulin folding cofactor A L homeolog)
- tbcc.L (tubulin folding cofactor C L homeolog)
- tbcd.L (tubulin folding cofactor D L homeolog)
- tbca.S (tubulin folding cofactor A S homeolog)
- tbcb.L (tubulin folding cofactor B L homeolog)
- tbcb.S (tubulin folding cofactor B S homeolog)

Shown not to apply (1):
- rp2.S (RP2, ARL3 GTPase activating protein S homeolog): acts upstream of or within, ISS

Identifier: GO:0007023
Parent terms: is a tubulin complex assembly
